Organism: Homo sapiens
Source: Harmonizome dataset DisGeNET Gene-Disease Associations
Set type: disease
Association: gene-disease associations curated from genetic association studies
Measurement: genetic association by data aggregation from genome-wide association and other genetic association studies

Genes (191):
AAAS ACHE ACTB AGTPBP1 AIF1 AIFM1 ALS2 ANG ANXA1 APOE APP APRT AR ARHGEF28 ASAH1 ATL1 ATP7A ATXN2 BCL2 BDNF BSCL2 C19orf12 C9orf72 CAST CASZ1
CAT CDCA5 CDK5 CDK5R1 CHCHD10 CHCHD2 CHMP2B CLEC10A CNTF COL17A1 COX8A CSTB CTF1 DCDC2 DCTN1 DCTN4 DDX20 DECR1 DNAI7 DNAJB2 DSP DYNC1H1 EIF2AK3 EPHA4 ERBB2
EXOSC3 FCN2 FIG4 FKBP1A FOXO3 FUS GAL3ST1 GAP43 GCHFR GDNF GEMIN2 GEMIN6 GFAP GFRA1 GH1 GJD2 GLE1 GLRX GRIA2 GRM2 GRN GSTK1 GSTM1 GSTP1 GSTT1
GTF2H1 HDAC6 HEXB HGF HK2 HLA-A HNRNPA2B1 HNRNPA3 HP HSPB1 HSPB2 HSPB3 HSPB8 IGF1 IGFALS IGHMBP2 IL12A INS KHDRBS1 KIF1B LAS1L LCN2 LOC105375355 LRRK2 LSM2
LY6E MAPT MFAP1 MFN2 MNAT1 MT-CO1 MT3 NAIP NEFH NEFL NEFM NEK1 NHERF2 NIPA1 NOP56 NOX1 NRG1 NT5E NUP62 OGA OPTN PABPC1 PARK7 PFN1 PIN1
PLEKHG5 PLS1 PNPLA6 PON1 PPP1R15A PQBP1 PRDX3 PRPH PSEN1 PVR RAB5A RAN RASGRF1 RHOT1 RNASE1 RPS6 RRAD S100B SARM1 SCAF11 SEMA3A SETX SIGMAR1 SIRT1 SLC1A2
SLC1A3 SLC35A1 SLCO6A1 SMN1 SMN2 SNCA SNCG SNRPN SNURF SOD1 SOD2 SOS1 SPAST SQSTM1 STAT3 STMN1 SYNE1 TARDBP TBCE TBK1 TECPR2 TIA1 TIGAR TMED9 TMEM106B
TNF TNFRSF25 TP53 TPPP TREM2 UBQLN1 UBQLN2 UCHL1 VAPB VCP VEGFA VIM VPS37A VPS54 VRK1 ZEB2

Gene list: Motor Neuron Disease
A neurodegenerative disease that is located_in the motor neurones. (Human Disease Ontology, DOID_231)
Link: https://www.disgenet.org/browser/0/1/0/C0521659
